Organism: Mus musculus
Source: CellMarker 2.0
Tissue: Soft palate
Condition: normal

Marker genes (2):
- Meox1 (mesenchyme homeobox 1): experiment (PMID 33482080)
- Dlx5 (distal-less homeobox 5): experiment (PMID 33482080)

Cell type: Cranial neural crest-derived mesenchymal cell, Soft palate
Papers: Runx2-Twist1 interaction coordinates cranial neural crest guidance of soft palate myogenesis. eLife 2021 (PMID 33482080)
